# Smith-McCort dysplasia

Organism: Homo sapiens
Source: Rat Genome Database disease ontology annotations
Evidence codes: EXP inferred from experiment; ISS sequence or structural similarity

A Dyggve-Melchior-Clausen disease that is characterized by short limbs and a short trunk with a barrel-shaped chest.

Genes annotated directly (1):
- DYM (dymeclin): EXP from CTD; ISS from MouseDO

Further genes annotated to more specific terms (1):
- RAB33B (RAB33B, member RAS oncogene family)

Identifier: DOID:0060247
Synonyms: SMC
Parent terms: is a Dyggve-Melchior-Clausen disease
Child terms with annotated genes: Smith-McCort dysplasia 1 (1); Smith-McCort dysplasia 2 (1)
